PER1 (period circadian regulator 1)
Homo sapiens, GTRD 20.06

Method: at least one ChIP-seq meta-cluster of the factor in the promoter, -1000 to +100 bp from the transcription start site

Bound genes (37):
EIF4A2, GAS5, MIR7111, RPL12, SNRPG, SNORA81, SNORD45A, RABGGTB, RPL34, NTS, RPL3, SLC38A2, ENSG00000279069, SNORD49A, AC087516.1, ENSG00000266086, SNORA63, RPL21, SLC38A2-AS1, H3C4, RBM39, SFPQ, SNORD12B, ENSG00000277967, ZNF773,
MRPS30, HNRNPK, HNRNPH1, VPS52, EEF1A1, SNORD12, SGK1, PNRC2, FST, RPL17, SNORA63B, SRSF1
